inherited glutathione synthetase deficiency
Homo sapiens, GenCC gene-disease validity submissions

Identifier: MONDO:0017909

Genes (1):
- GSS (glutathione synthetase): definitive (autosomal recessive, ClinGen) PMID:1112810 PMID:8896573; strong (autosomal recessive, PanelApp Australia) PMID:8896573 PMID:9215686
